Organism: Mus musculus
Source: Alliance of Genome Resources curated wild-type expression
Aspect: anatomical structure

Genes expressed here (5):
- Bmp5 (bone morphogenetic protein 5): (TS23, RNA in situ) PMID:21267068
- Cdh2 (cadherin 2): (TS23, RNA in situ) PMID:21267068
- Irs2 (insulin receptor substrate 2): (TS23, RNA in situ) PMID:21267068
- Pde8b (phosphodiesterase 8B): (TS23, RNA in situ) PMID:21267068
- Sall1 (spalt like transcription factor 1): (TS23, RNA in situ) PMID:21267068

Structure: hindlimb digit 3 skin
Identifier: EMAPA:18118
Parent terms: part of hindlimb digit 3; part of hindlimb digit skin
